protein localization to plasma membrane raft
Mus musculus, Gene Ontology annotations

A process in which a protein is transported to, or maintained in, a location within a plasma membrane raft.

Identifier: GO:0044860
Parent terms: is a protein localization to membrane raft; is a protein localization to cell periphery
Child terms with annotated genes: protein transport into plasma membrane raft (3)
Aspect: biological process
Evidence codes: IEA electronic annotation; ISO sequence orthology

Genes annotated directly (4):
- Flot2 (flotillin 2): involved in, IEA; ISO
- Negr1 (neuronal growth regulator 1): acts upstream of or within, ISO PMID:27940359
- L1cam (L1 cell adhesion molecule): involved in, ISO
- Myadm (myeloid-associated differentiation marker): involved in, IEA; ISO

Further genes annotated to more specific terms (3):
- Tsc2 (TSC complex subunit 2)
- Umod (uromodulin)
- Clip1 (CAP-GLY domain containing linker protein 1)
